Organism: Homo sapiens
Source: Gene Ontology annotations
Aspect: biological process
Evidence codes: IDA direct assay

Genes annotated directly (1):
- APP (amyloid beta precursor protein): involved in, IDA (positively regulates protein transport across the cell outer membrane; has input UniProtKB:P05371; occurs in cerebral cortex neuron) PMID:23164821

Complexes and other annotated entities (1):
- Amyloid-beta protein 42 oligomeric complex: involved in, IDA (positively regulates protein transport across the cell outer membrane; has input UniProtKB:P05371; occurs in cerebral cortex neuron) PMID:23164821

GO term: positive regulation of protein import
Any process that activates or increases the frequency, rate or extent of protein import.
Identifier: GO:1904591
Synonyms: positive regulation of protein uptake; up regulation of protein import; up regulation of protein uptake; up-regulation of protein import; up-regulation of protein uptake; upregulation of protein import
Parent terms: is a positive regulation of protein transport; is a regulation of protein import
Regulates: positively regulates protein import
